# positive regulation of RNA biosynthetic process (GO:1902680)

Organism: Homo sapiens
Source: miEAA, GO Annotations indirect mature

microRNAs (13):
hsa-miR-887-3p, hsa-miR-24-3p, hsa-miR-26b-5p, hsa-miR-204-5p, hsa-miR-155-5p, hsa-miR-106a-5p, hsa-miR-484, hsa-miR-193b-3p, hsa-miR-92a-3p, hsa-miR-423-5p, hsa-miR-21-5p, hsa-miR-877-3p, hsa-miR-16-5p
